MSppaaap
Caenorhabditis elegans, WormBase anatomy annotations

Embryonic cell of pedigree MSppaaap.

Identifier: WBbt:0006342
Parent terms: is a body wall muscle cell from MS lineage; is a embryonic cell; is a DLR muscle

Genes expressed here (3):
- elt-6 (Transcription factor elt-6): WBPaper00004833
- egl-18 (Putative transcription factor egl-18): WBPaper00004833
- hlh-1 (Myoblast determination protein 1 homolog): WBPaper00001358 | enriched, WBPaper00061340

Genes expressed here: WBPaper00040986 (4):
- cdc-5L (Cell division cycle 5-like protein)
- nhr-49 (NR LBD domain-containing protein;Nuclear hormone receptor family member nhr-49)
- R144.3 (C2H2-type domain-containing protein)
- pal-1 (Homeobox protein pal-1)

Genes expressed here: enriched, WBPaper00061340 (299):
acr-15, acs-17, act-3, act-4, agxt-1, alh-12, alh-8, anmt-3, aqp-2, asd-2, atf-4, B0310.1, B0379.1, best-23, bgal-1, C02D5.2, C05D11.5, C05D9.3, C07E3.9, C08F1.11, C12D8.21, C16B8.4, C27B7.7, C27B7.9, C29F5.1,
C32E12.4, C33D9.8, C46G7.2, C48B6.9, C48E7.6, C49A1.10, C51E3.9, cah-5, calu-1, CD4.1, ceeh-2, ceh-13, ces-2, cest-16, cey-1, clec-233, clh-1, clhm-1, clik-1, cor-1, cpl-1, cpn-3, cpna-1, cpna-2, cri-2,
csq-1, cwn-2, D1086.12, D2007.1, D2045.9, D2063.1, D2092.4, deb-1, DH11.2, dhp-2, dhs-29, dim-1, dlc-1, dys-1, E01G4.3, E04F6.10, E04F6.9, EGAP4.1, emb-9, endu-1, epi-1, exc-15, exc-5, F07H5.13, F08F3.10,
F09B9.4, F10A3.11, F13D12.5, F13G3.10, F13G3.12, F13H10.5, F15B10.3, F19C7.3, F19C7.8, F20D6.10, F21C10.7, F21D9.4, F21H7.3, F31E3.2, F36F2.1, F37H8.5, F40F8.5, F41B4.1, F42H10.3, F43B10.1, F44B9.2, F44E5.3, F46C5.6, F47B10.8, F48F5.6,
F53A3.1, F53F10.1, F53G2.1, F54D11.3, fbxb-48, fbxb-59, fbxc-24, fbxc-27, fkb-4, fkb-5, gana-1, gei-15, glb-8, gldi-9, gly-4, gpd-2, gpd-3, gsnl-1, gst-22, gstk-2, gta-1, heh-1, hpo-28, hsp-12.1, hsp-12.2,
icl-1, igcm-2, ikb-1, ins-6, K02B7.3, K02D3.1, K07E8.6, K08C7.6, K08C7.7, K08E7.8, K09A9.6, K11D9.3, ketn-1, kvs-5, lbp-2, ldh-1, lec-2, lec-5, lect-2, let-2, let-268, lev-11, lev-9, lin-39, lpr-2,
M03B6.5, M03D4.4, M04G7.2, mai-1, math-4, mdh-1, mig-17, mig-18, mlc-1, mlc-2, mlc-3, mlp-1, mtcl-1, mtcu-2, mup-2, mxt-1, myo-3, nas-28, nas-39, ncs-4, nhl-1, nid-1, nrf-5, nssp-85, osg-1,
ost-1, pat-10, pat-2, pat-3, pat-9, pccb-1, pck-1, pck-2, pcp-5, pcyt-2.2, pfn-3, phy-2, picc-1, pqn-24, pqn-42, pqn-48, ptr-12, pvf-1, pxn-2, R03E9.2, R04B5.6, R05D7.1, R06A10.4, R151.1, ric-7,
rpl-7A, rplp-1, rrc-1, rsu-1, set-18, set-30, sfxn-5, sgca-1, sgcb-1, sgn-1, spi-4, spp-10, spp-15, spv-1, sri-11, srp-1, stn-2, strl-1, sup-12, sup-9, syg-1, syg-2, T02D1.8, T03G6.3, T05A7.1,
T05A7.11, T05A7.13, T05C12.15, T05G5.1, T09B4.8, T10G3.1, T12D8.9, T13C2.3, T13H5.1, T21B6.3, T22C1.6, T22H2.4, tag-18, tag-196, tag-278, test-1, tln-1, tmc-2, tmd-2, tni-1, tns-1, tnt-3, tsp-15, ttn-1, ttr-16,
ttr-35, ttr-36, twk-18, twk-31, twk-8, txt-14, unc-120, unc-15, unc-27, unc-44, unc-45, unc-54, unc-62, unc-68, unc-82, unc-87, unc-89, unc-95, unc-96, unc-97, unc-98, upb-1, W03G11.3, W04H10.5, W05F2.4,
W06A7.2, W08A12.2, Y37D8A.2, Y45F10B.13, Y47H10A.4, Y55B1BR.6, Y56A3A.7, Y57G11C.40, Y60A3A.21, Y69E1A.5, Y71F9AR.2, Y71H2B.4, Y73B3A.1, Y73F8A.26, Y82E9BR.6, Y9C2UA.1, ZC247.2, ZC374.2, zig-10, zig-7, ZK1058.9, ZK822.1, zmp-1, zoo-1
